# CMP-keto-3-deoxy-D-manno-octulosonic acid biosynthetic process

Organism: Homo sapiens
Source: Gene Ontology annotations
Aspect: biological process
Evidence codes: IDA direct assay

The chemical reactions and pathways resulting in the formation of CMP-keto-3-deoxy-D-manno-octulosonic acid, a substance composed of the acidic sugar 3-deoxy-D-manno-octulosonic acid in glycosidic linkage with cytidine monophosphate.

Genes annotated directly (1):
- CMAS (cytidine monophosphate N-acetylneuraminic acid synthetase): involved in, IDA PMID:11602804

Identifier: GO:0033468
Synonyms: CMP-KDO biosynthesis; CMP-KDO biosynthetic process; CMP-keto-3-deoxy-D-manno-octulosonic acid anabolism; CMP-keto-3-deoxy-D-manno-octulosonic acid biosynthesis; CMP-keto-3-deoxy-D-manno-octulosonic acid formation; CMP-keto-3-deoxy-D-manno-octulosonic acid synthesis
Parent terms: is a nucleotide-sugar biosynthetic process
